Jaculus orientalis: curated Gene Ontology annotations
Source: UniProt-GOA
Evidence codes: ISS sequence or structural similarity

glyceraldehyde-3-phosphate dehydrogenase (NAD+) (phosphorylating) activity (molecular function, GO:0004365)
- P80534 (Glyceraldehyde-3-phosphate dehydrogenase, muscle): enables, ISS

microtubule binding (molecular function, GO:0008017)
- P80534: enables, ISS

peptidyl-cysteine S-nitrosylase activity (molecular function, GO:0035605)
- P80534: enables, ISS

GAIT complex (cellular component, GO:0097452)
- P80534: part of, ISS

cytosol (cellular component, GO:0005829)
- P80534: located in, ISS

nucleus (cellular component, GO:0005634)
- P80534: located in, ISS

microtubule cytoskeleton organization (biological process, GO:0000226)
- P80534: involved in, ISS

neuron apoptotic process (biological process, GO:0051402)
- P80534: involved in, ISS

peptidyl-cysteine S-trans-nitrosylation (biological process, GO:0035606)
- P80534: involved in, ISS

positive regulation of canonical NF-kappaB signal transduction (biological process, GO:0043123)
- P80534: involved in, ISS

positive regulation of type I interferon production (biological process, GO:0032481)
- P80534: involved in, ISS

protein stabilization (biological process, GO:0050821)
- P80534: involved in, ISS
